Organism: Xenopus laevis
Source: Alliance of Genome Resources disease annotations
Evidence codes: IEA electronic annotation

Associated genes (4):
- col6a1.L (collagen, type VI, alpha 1 L homeolog): implicated via orthology, IEA based on COL6A1 (Hsa)
- col6a1.S (collagen, type VI, alpha 1 S homeolog): implicated via orthology, IEA based on COL6A1 (Hsa)
- col6a2.L (collagen, type VI, alpha 2 L homeolog): implicated via orthology, IEA based on COL6A2 (Hsa)
- col6a2.S (collagen, type VI, alpha 2 S homeolog): implicated via orthology, IEA based on COL6A2 (Hsa)

Disease: Bethlem myopathy 1A
A Bethlem myopathy that has material basis in heterozygous mutation in the COL6A1 gene on chromosome 21q22.
Identifier: DOID:0061198
Synonyms: BTHLM1A
Parent terms: is a Bethlem myopathy; is a autosomal dominant disease
